# clathrin adaptor complex

Organism: Schizosaccharomyces pombe
Source: Gene Ontology annotations
Aspect: cellular component
Evidence codes: IEA electronic annotation

A membrane coat adaptor complex that links clathrin to a membrane.

Genes annotated directly: part of, IEA (4):
apl3, apm1, apm3, apm4

Further genes annotated to more specific terms (5):
apl1, apl2, apl4, aps2, vas2

Identifier: GO:0030131
Parent terms: is a AP-type membrane coat adaptor complex; part of clathrin coat
Child terms with annotated genes: AP-1 adaptor complex (8); AP-2 adaptor complex (4)
